TPT1 (Homo sapiens): relations recorded in curated interaction databases

TPT1 interacts with ACIN1 (BioGRID) [PMID 28846114]; ACTA1 (IntAct) [PMID 27607350]; ACTB (IntAct) [PMID 27607350]; AGR2 (BioGRID) [PMID 30575818]; ANAPC1 (BioGRID) [PMID 28846114]; APEX1 (BioGRID) [PMID 28986522]; API5 (BioGRID) [PMID 28846114]; APOBEC3B (BioGRID) [PMID 28846114]; APP (BioGRID) [PMID 21832049]; ATAD1 (BioGRID) [PMID 35271311]; ATM (IntAct/DIP/BioGRID) [PMID 22451927]; ATP1A1 (IntAct/HPRD) [PMID 15383549, 16730713, 21278788, 27184079]; ATP1A2 (HPRD) [PMID 15383549]; ATP5F1A (IntAct) [PMID 27607350]; ATP5F1B (IntAct) [PMID 27607350]; ATR (BioGRID) [PMID 28846114]; ATXN10 (BioGRID) [PMID 28846114]; ATXN2 (BioGRID) [PMID 35271311]; AURKA (BioGRID) [PMID 32989298]; BAG1 (BioGRID) [PMID 34428256]; BAG3 (BioGRID) [PMID 23824909]; BCCIP (BioGRID) [PMID 28846114]; BCL2L1 (BIND/BioGRID) [PMID 15870695]; BID (BioGRID) [PMID 31536960]; BPNT2 (BioGRID) [PMID 28846114].
TPT1 interacts with BRAT1 (BioGRID) [PMID 28846114]; BRD4 (BioGRID) [PMID 32416067]; BTAF1 (BioGRID) [PMID 28846114]; CALM1 (BioGRID) [PMID 15840729]; CALM2 (BioGRID) [PMID 15840729]; CALM3 (BioGRID) [PMID 15840729]; CALR (BioGRID) [PMID 26344197]; CAV1 (IntAct/BioGRID) [PMID 31980649]; CBS (IntAct) [PMID 27607350]; CCAR2 (BioGRID) [PMID 28846114]; CCDC86 (BioGRID) [PMID 35271311]; CCNF (BioGRID) [PMID 36114006]; CDK2 (BioGRID) [PMID 21319273]; CDKN2A (BioGRID) [PMID 28846114]; CFTR (IntAct) [PMID 36012204]; CHD4 (BioGRID) [PMID 28846114]; CHFR (IntAct) [PMID 18504434]; CKAP5 (BioGRID) [PMID 28846114]; CLCC1 (IntAct) [PMID 27607350]; COPS3 (BioGRID) [PMID 28846114]; CST7 (IntAct/BioGRID) [PMID 28514442, 33961781]; CYFIP1 (BioGRID) [PMID 28846114]; CYP51A1 (BioGRID) [PMID 28846114]; DBN1 (IntAct/BioGRID) [PMID 21900206]; DCAF7 (BioGRID) [PMID 28846114].
TPT1 interacts with DDX3X (IntAct) [PMID 27607350]; DDX54 (BioGRID) [PMID 35271311]; DEK (IntAct) [PMID 27607350]; DHX30 (BioGRID) [PMID 35271311]; DHX57 (BioGRID) [PMID 35271311]; DIDO1 (BioGRID) [PMID 28846114]; DNAJA1 (BioGRID) [PMID 28846114]; DNAJB11 (BioGRID) [PMID 28846114]; DNAJB12 (BioGRID) [PMID 28846114]; DNAJB4 (BioGRID) [PMID 28846114]; DNAJC11 (BioGRID) [PMID 28846114]; DNAJC2 (BioGRID) [PMID 28846114]; DNAJC21 (BioGRID) [PMID 28846114]; DNAJC5 (BioGRID) [PMID 28846114]; DNAJC9 (BioGRID) [PMID 28846114]; DUSP12 (BioGRID) [PMID 28846114]; DYNC1LI1 (BioGRID) [PMID 28846114]; EEF1A1 (IntAct/HPRD) [PMID 14623968, 27607350]; EEF1A2 (IntAct/BioGRID) [PMID 25635048, 28514442, 33961781]; EEF1B2 (BioGRID) [PMID 25635048]; EEF1D (IntAct/BioGRID/HPRD) [PMID 15062873, 25416956]; EGFR (IntAct) [PMID 21278788]; EIF1B (IntAct) [PMID 17353931]; EIF2AK2 (BioGRID) [PMID 28846114]; EIF3A (IntAct) [PMID 27607350].
TPT1 interacts with EIF3B (IntAct/BioGRID) [PMID 27607350, 28846114]; EIF3C (IntAct) [PMID 27607350]; EIF3D (IntAct) [PMID 27607350]; EIF3E (IntAct) [PMID 27607350]; EIF3F (IntAct) [PMID 27607350]; EIF3G (IntAct) [PMID 27607350]; EIF3H (IntAct) [PMID 27607350]; EIF3I (IntAct/BioGRID) [PMID 27607350, 28846114]; EIF3K (IntAct) [PMID 27607350]; EIF3L (IntAct) [PMID 27607350]; EIF3M (IntAct) [PMID 27607350]; EIF4A1 (IntAct) [PMID 27607350]; EIF4A3 (BioGRID) [PMID 35831314]; EPB41 (IntAct) [PMID 17353931]; EXOSC3 (BioGRID) [PMID 35271311]; EZH2 (BioGRID) [PMID 36517590]; FAIM (BioGRID) [PMID 28846114]; FANCA (BioGRID) [PMID 14499622]; FANCD2 (BioGRID) [PMID 31180492]; FARSB (BioGRID) [PMID 28846114]; FAS (BioGRID) [PMID 34917906]; FAU (BioGRID) [PMID 35271311]; FOXA1 (BioGRID) [PMID 27926873]; G2E3 (BioGRID) [PMID 28846114]; G3BP1 (IntAct) [PMID 27607350].
TPT1 interacts with GADD45GIP1 (BioGRID) [PMID 28846114]; GAPDH (IntAct) [PMID 27184079, 27607350]; GFAP (IntAct) [PMID 27607350]; GGPS1 (BioGRID) [PMID 35831314]; GRN (IntAct) [PMID 27607350]; H1-10 (BioGRID) [PMID 35271311]; H2AC20 (BioGRID) [PMID 28846114]; H2AC21 (BioGRID) [PMID 28846114]; H2AC4 (IntAct) [PMID 27607350]; H2AC8 (IntAct) [PMID 27607350]; H2AX (IntAct/DIP/BioGRID) [PMID 22451927]; H2AZ2 (BioGRID) [PMID 28846114]; H2BC11 (BioGRID) [PMID 28846114]; H4C1 (IntAct) [PMID 27607350]; H4C11 (IntAct) [PMID 27607350]; H4C12 (IntAct) [PMID 27607350]; H4C13 (IntAct) [PMID 27607350]; H4C14 (IntAct) [PMID 27607350]; H4C15 (IntAct) [PMID 27607350]; H4C16 (IntAct) [PMID 27607350]; H4C2 (IntAct) [PMID 27607350]; H4C3 (IntAct) [PMID 27607350]; H4C4 (IntAct) [PMID 27607350]; H4C5 (IntAct) [PMID 27607350]; H4C6 (IntAct) [PMID 27607350].
TPT1 interacts with H4C8 (IntAct) [PMID 27607350]; H4C9 (IntAct) [PMID 27607350]; HDAC2 (BioGRID) [PMID 28846114]; HDGF (BioGRID) [PMID 28846114]; HDGFL3 (BioGRID) [PMID 28846114]; HERC4 (BioGRID) [PMID 35831314]; HLA-B (IntAct) [PMID 17353931]; HM13 (BioGRID) [PMID 28846114]; HNRNPK (IntAct) [PMID 27607350]; HNRNPM (IntAct) [PMID 27607350]; HSF1 (BioGRID) [PMID 35831314]; HSPA1L (IntAct) [PMID 27607350]; HSPA5 (IntAct) [PMID 27607350]; HSPA6 (IntAct) [PMID 27607350]; HSPA8 (IntAct/BioGRID) [PMID 27607350, 32687490]; HSPA9 (IntAct) [PMID 27607350]; HSPB1 (IntAct/BioGRID) [PMID 25277244]; HUWE1 (BioGRID) [PMID 28846114]; IARS1 (BioGRID) [PMID 35271311]; IKBKE (IntAct) [PMID 17353931]; IKBKG (IntAct/BioGRID) [PMID 20098747]; IL18 (BioGRID) [PMID 35831314]; ILF3 (BioGRID) [PMID 35831314]; JPT2 (BioGRID) [PMID 28846114]; JUP (IntAct) [PMID 27607350].
TPT1 interacts with KRT5 (IntAct) [PMID 27607350]; KRT73 (IntAct) [PMID 27607350]; KRT76 (IntAct) [PMID 27607350]; KTN1 (BioGRID) [PMID 35271311]; LACC1 (IntAct/BioGRID) [PMID 28514442, 33961781]; LDHA (IntAct) [PMID 27607350]; LIG3 (BioGRID) [PMID 28846114]; LIG4 (BioGRID) [PMID 22990118]; LIMA1 (BioGRID) [PMID 28846114]; LMNA (IntAct) [PMID 27607350]; LRRK2 (IntAct/BioGRID) [PMID 31046837]; LSG1 (BioGRID) [PMID 35271311]; LYAR (BioGRID) [PMID 28846114]; MACROH2A1 (BioGRID) [PMID 28846114]; MAGED2 (BioGRID) [PMID 28846114]; MANF (BioGRID) [PMID 28846114]; MAP2K1 (BioGRID) [PMID 28846114]; MAP2K2 (BioGRID) [PMID 28846114]; MAP2K3 (BioGRID) [PMID 28846114]; MAPRE1 (BioGRID) [PMID 28846114]; MAPT (IntAct) [PMID 35063084]; MAX (BIND) [PMID 12808131]; MCL1 (BioGRID/HPRD) [PMID 11598139, 15870695]; MCM6 (BioGRID) [PMID 28846114]; MCMBP (BioGRID) [PMID 28846114].
TPT1 interacts with MCPH1 (BioGRID) [PMID 29150431]; MDM2 (BioGRID) [PMID 22912717]; MLC1 (HPRD) [PMID 12149273]; MORF4L1 (BioGRID) [PMID 28846114]; MPRIP (BioGRID) [PMID 28846114]; MRE11 (BioGRID) [PMID 28846114]; MSH2 (BioGRID) [PMID 26344197, 28846114]; MTA1 (BioGRID) [PMID 28846114]; MTHFD1L (BioGRID) [PMID 28846114]; MTHFS (BioGRID) [PMID 28846114]; MYC (BIND) [PMID 12808131]; MYCBP (BioGRID) [PMID 26344197]; MYL12B (IntAct) [PMID 27607350]; MYL6 (IntAct) [PMID 27607350]; NAA50 (IntAct) [PMID 27607350]; NBN (BioGRID) [PMID 28846114]; NDUFA13 (BioGRID) [PMID 28846114]; NDUFA9 (BioGRID) [PMID 28846114]; NDUFB6 (BioGRID) [PMID 28846114]; NDUFB8 (BioGRID) [PMID 28846114]; NKX3-1 (BioGRID) [PMID 18816836]; NOMO3 (BioGRID) [PMID 35271311]; NOTCH3 (BioGRID) [PMID 25356737]; NPEPL1 (BioGRID) [PMID 26344197]; OTUB1 (IntAct/BioGRID) [PMID 26752685, 28846114].
TPT1 interacts with PABPC1 (IntAct/BioGRID) [PMID 27607350, 35271311]; PABPC3 (IntAct) [PMID 27607350]; PABPC4 (IntAct) [PMID 27607350]; PAFAH1B2 (BioGRID) [PMID 28846114]; PAK1 (BioGRID) [PMID 35831314]; PCLAF (BioGRID) [PMID 28846114]; PDCD6 (BioGRID) [PMID 28846114]; PDCD6IP (BioGRID) [PMID 28846114]; PDP1 (BioGRID) [PMID 35831314]; PDS5A (BioGRID) [PMID 28846114]; PER2 (BioGRID) [PMID 25103245]; PHB1 (IntAct) [PMID 27607350]; PIM3 (BioGRID) [PMID 24165482]; PKM (IntAct) [PMID 27607350]; PLK1 (HPRD) [PMID 12167714]; POLR1D (BioGRID) [PMID 28846114]; POLR2D (BioGRID) [PMID 28846114]; POLR2G (BioGRID) [PMID 28846114]; POLR2H (BioGRID) [PMID 28846114]; POLR2K (BioGRID) [PMID 28846114]; POLR2L (BioGRID) [PMID 28846114]; POLR3B (BioGRID) [PMID 28846114]; PPP1R12A (BioGRID) [PMID 35271311]; PPP4C (BioGRID) [PMID 28846114]; PRDX1 (IntAct) [PMID 27607350].
TPT1 interacts with PRIM2 (BioGRID) [PMID 28846114]; PRKDC (BioGRID) [PMID 28846114, 35831314]; PRKN (BioGRID) [PMID 32929329, 35256949, 35509820]; PRNP (IntAct/BioGRID) [PMID 29791485]; PRPS2 (BioGRID) [PMID 28846114]; PRPSAP2 (BioGRID) [PMID 28846114]; PRRC2A (BioGRID) [PMID 35271311]; PTGES2 (BioGRID) [PMID 28846114]; PTGR1 (BioGRID) [PMID 28846114]; RACK1 (IntAct/BioGRID) [PMID 27607350, 35271311]; RAD23A (BioGRID) [PMID 28846114]; RAD23B (BioGRID) [PMID 28846114]; RAD51 (BioGRID) [PMID 28846114]; RAD51B (BioGRID) [PMID 28846114]; RANBP2 (BioGRID) [PMID 28846114]; RARS1 (IntAct) [PMID 27607350]; RBBP6 (IntAct/BioGRID) [PMID 18230642, 18624398]; RBBP7 (BioGRID) [PMID 28846114]; RBPJ (BioGRID) [PMID 36129980]; RECQL (BioGRID) [PMID 28846114]; RFC1 (BioGRID) [PMID 35271311]; RFC3 (BioGRID) [PMID 28846114]; RHEB (IntAct/DIP) [PMID 17301792]; RNF181 (BioGRID) [PMID 28846114]; RPL10 (BioGRID) [PMID 35271311].
TPT1 interacts with RPL10A (BioGRID) [PMID 35271311]; RPL12 (IntAct) [PMID 27607350]; RPL13 (BioGRID) [PMID 35271311]; RPL14 (IntAct/BioGRID) [PMID 27607350, 35271311]; RPL15 (IntAct) [PMID 27607350]; RPL17 (IntAct) [PMID 27607350]; RPL18 (IntAct) [PMID 27607350]; RPL18A (IntAct) [PMID 27607350]; RPL21 (BioGRID) [PMID 35271311]; RPL22 (IntAct/BioGRID) [PMID 27607350, 35271311]; RPL23A (BioGRID) [PMID 35271311]; RPL27 (BioGRID) [PMID 35271311]; RPL27A (IntAct/BioGRID) [PMID 27607350, 35271311]; RPL30 (IntAct) [PMID 27607350]; RPL31 (BioGRID) [PMID 35271311]; RPL38 (IntAct) [PMID 27607350]; RPL4 (IntAct) [PMID 27607350]; RPL6 (IntAct) [PMID 27607350]; RPL7 (IntAct) [PMID 27607350]; RPL7A (IntAct) [PMID 27607350]; RPL9 (IntAct/BioGRID) [PMID 27607350, 35271311]; RPL9P7 (IntAct/BioGRID) [PMID 27607350, 35271311]; RPL9P8 (IntAct/BioGRID) [PMID 27607350, 35271311]; RPLP0 (IntAct/BioGRID) [PMID 27607350, 35271311]; RPLP1 (IntAct/BioGRID) [PMID 21900206, 35271311].
TPT1 interacts with RPLP2 (IntAct/BioGRID) [PMID 27607350, 35271311]; RPN1 (IntAct/BioGRID) [PMID 27607350, 35271311]; RPS16 (IntAct) [PMID 27607350]; RPS2 (IntAct/BioGRID) [PMID 27607350, 35271311]; RPS20 (IntAct/BioGRID) [PMID 27607350, 35271311]; RPS25 (IntAct/BioGRID) [PMID 27607350, 35271311]; RPS26 (BioGRID) [PMID 35271311]; RPS3 (IntAct) [PMID 27607350]; RPS3A (IntAct) [PMID 27607350]; RPS4X (IntAct/BioGRID) [PMID 27607350, 35271311]; RPS5 (IntAct) [PMID 27607350]; RPS7 (IntAct/BioGRID) [PMID 27607350, 35271311]; RPS8 (IntAct/BioGRID) [PMID 27607350, 35271311]; SAMD9 (BioGRID) [PMID 26344197]; SART3 (BioGRID) [PMID 28846114]; SERPINH1 (IntAct) [PMID 27607350]; SGK2 (BioGRID) [PMID 28846114]; SHOC2 (IntAct/BioGRID) [PMID 31980649]; SIRPA (BioGRID) [PMID 19299420]; SLC25A5 (IntAct) [PMID 27607350]; SLC25A6 (IntAct) [PMID 27607350]; SLC45A2 (BioGRID) [PMID 28846114]; SMAD2 (IntAct) [PMID 20195357]; SMNDC1 (HPRD) [PMID 15319436]; SNX6 (HPRD) [PMID 16730713].
TPT1 interacts with SOX2 (BioGRID) [PMID 34732716]; SPP1 (BioGRID) [PMID 22779921]; SRP14 (IntAct) [PMID 27607350]; SRP54 (BioGRID) [PMID 35271311]; SRP68 (BioGRID) [PMID 35271311]; SRP72 (BioGRID) [PMID 35271311]; SSR1 (BioGRID) [PMID 35271311]; SSR4 (BioGRID) [PMID 35271311]; STT3A (BioGRID) [PMID 28846114]; SUGT1 (BioGRID) [PMID 28846114]; SUMO1 (BioGRID) [PMID 28846114]; TARBP2 (BioGRID) [PMID 35271311]; TBCB (BioGRID) [PMID 22939629]; TFAP2A (IntAct) [PMID 24835590]; TIMMDC1 (BioGRID) [PMID 28846114]; TMED10 (BioGRID) [PMID 28846114]; TMED9 (BioGRID) [PMID 28846114]; TMEM106B (BioGRID) [PMID 33545068]; TMT1A (BioGRID) [PMID 28846114]; TOP1 (BioGRID) [PMID 28846114]; TP53 (IntAct/DIP/BioGRID) [PMID 21081126, 22157679, 22451927]; TPD52 (BioGRID) [PMID 28846114]; TRIM27 (IntAct) [PMID 27607350]; TRIM28 (BioGRID) [PMID 28846114]; TRIM52 (BioGRID) [PMID 28846114].
TPT1 interacts with TRIM67 (BioGRID) [PMID 36215168]; TRIP13 (IntAct/BioGRID) [PMID 25416956]; TRIP6 (BioGRID) [PMID 35831314]; TSC22D1 (IntAct) [PMID 18325344]; TUBA1C (IntAct) [PMID 27607350]; TUBA3C (IntAct) [PMID 27607350]; TUBA3D (IntAct) [PMID 27607350]; TUBA4A (IntAct) [PMID 27607350]; TUBA8 (IntAct) [PMID 27607350]; TUBB (IntAct) [PMID 27607350]; TUBB2A (IntAct/BioGRID) [PMID 15870695, 27607350]; TUBB4B (IntAct) [PMID 27607350]; TUFM (IntAct) [PMID 27607350]; UAP1 (BioGRID) [PMID 28846114]; UBAC2 (BioGRID) [PMID 28846114]; UBAP2L (BioGRID) [PMID 28846114]; UBE2A (BioGRID) [PMID 28846114]; UBE2D2 (BioGRID) [PMID 28846114]; UBE2E1 (BioGRID) [PMID 28846114]; UBE2G1 (BioGRID) [PMID 28846114]; UBE2G2 (BioGRID) [PMID 28846114]; UBE2K (BioGRID) [PMID 28846114]; UBE2L3 (BioGRID) [PMID 28846114]; UBE2N (BioGRID) [PMID 28846114]; UBE2O (BioGRID) [PMID 28846114].
TPT1 interacts with UBE2R2 (BioGRID) [PMID 28846114]; UBE2T (BioGRID) [PMID 28846114]; UBE2V2 (BioGRID) [PMID 28846114]; UBQLN1 (BioGRID) [PMID 28846114]; UBQLN2 (BioGRID) [PMID 28846114]; UCHL5 (BioGRID) [PMID 28846114]; UFC1 (BioGRID) [PMID 28846114]; UFD1 (BioGRID) [PMID 28846114]; UFM1 (BioGRID) [PMID 28846114, 35271311]; UNC45A (BioGRID) [PMID 35831314]; UPF1 (BioGRID) [PMID 35831314]; UQCC2 (BioGRID) [PMID 28846114]; USP11 (BioGRID) [PMID 28846114]; USP14 (BioGRID) [PMID 28846114]; USP40 (BioGRID) [PMID 35605301]; USP5 (BioGRID) [PMID 28846114]; USP7 (BioGRID) [PMID 28846114]; USP9X (BioGRID) [PMID 28846114]; UTP15 (BioGRID) [PMID 28846114]; VHL (IntAct/BioGRID) [PMID 17353931, 23387829]; WDHD1 (BioGRID) [PMID 28846114]; XRCC5 (IntAct/DIP/BioGRID) [PMID 22451927]; XRCC6 (IntAct/DIP/BioGRID) [PMID 22451927, 27607350, 35831314]; YBX1 (IntAct) [PMID 27607350]; ZC3H14 (BioGRID) [PMID 28846114].
TPT1 interacts with ZRANB1 (BioGRID) [PMID 35944360].